# apical constriction involved in gastrulation (GO:0003384)

Organism: Drosophila melanogaster
Source: FlyEnrichr library GO Biological Process 2018
Set type: genes annotated to a Gene Ontology biological process

Genes (11):
xit, Traf4, tsl, RhoGAP71E, smog, Rok, sqh, RhoGEF2, fog, cta, Gprk2
